Set: Citrate cycle (TCA cycle)
Species: Caenorhabditis elegans
Database: WormEnrichr library KEGG 2019
Set type: genes taking part in a curated pathway

Genes (33):
acly-1 acly-2 aco-1 aco-2 cts-1 dlat-1 dlat-2 dld-1 dlst-1 fum-1 idh-1 idh-2 idha-1 idhb-1 idhg-1 idhg-2 mdh-1 mdh-2 mev-1 ogdh-1 pck-1 pck-2 pdha-1 pdhb-1 pyc-1
sdha-1 sdha-2 sdhb-1 sdhd-1 suca-1 sucg-1 sucl-1 sucl-2
